Organism: Arabidopsis thaliana
Source: Gene Ontology annotations
Aspect: biological process
Evidence codes: IMP mutant phenotype

Genes annotated directly (1):
- AT4G13540 (golgin family A protein): acts upstream of or within, IMP PMID:30911018

GO term: cellular detoxification of hydrogen peroxide
Any process that reduces or removes the toxicity of hydrogen peroxide in a cell. These include transport of hydrogen peroxide away from sensitive areas and to compartments or complexes whose purpose is sequestration.
Identifier: GO:0061692
Parent terms: is a detoxification of hydrogen peroxide; is a cellular oxidant detoxification; part of cellular response to hydrogen peroxide
